Organism: Rattus norvegicus
Source: Gene Ontology annotations
Aspect: biological process
Evidence codes: IMP mutant phenotype

Genes annotated directly (2):
- Kit (KIT proto-oncogene receptor tyrosine kinase): involved in, IMP PMID:17322067
- Ptger3 (prostaglandin E receptor 3): involved in, IMP PMID:24170253

GO term: positive regulation of colon smooth muscle contraction
Any process that activates or increases the frequency, rate or extent of colon smooth muscle contraction.
Identifier: GO:1904343
Synonyms: up regulation of colon smooth muscle contraction; up-regulation of colon smooth muscle contraction; upregulation of colon smooth muscle contraction
Parent terms: is a positive regulation of gastro-intestinal system smooth muscle contraction; is a regulation of colon smooth muscle contraction
Regulates: positively regulates colon smooth muscle contraction
